MPP-89
Homo sapiens, Harmonizome dataset COSMIC Cell Line Gene Mutation Profiles

disease: mesothelioma (Cell Line Ontology, CLO_0007858)

Set type: cell line
Association: gene-cell line associations by mutation of gene in cell line
Measurement: gene mutation by data aggregation

Genes (363):
ARFGEF2, NSD1, ME1, SLC30A3, SPINT1, TP63, TNNI3K, BCAR3, ANKDD1A, PBX3, ADARB1, KCNJ16, TRAPPC9, KIF14, PYGB, UBAP2L, APC, FAM110B, PGM1, HAUS6, RHPN2, KPNA3, NUP98, LPCAT4, CILP,
PKD1L1, PCDHA13, PCLO, KIAA1671, EDN2, ZNF705G, MXRA5, ZNF18, DYNC1I2, OR1S1, PRKDC, SMAD4, RPGR, NCOA6, LOXHD1, RFC4, MICAL3, ROBO1, CER1, NEMF, ZBTB24, SLC14A1, ITGA3, ZNF695, SLC9C1,
ST8SIA3, LACTB2, PPARGC1A, KIR3DL2, NPIPB15, PCM1, TSPYL1, RELN, ENTPD8, SPINK5, MYH7B, SACK1A, DENND3, DRD5, ZRSR2P1, RGS12, CATSPERB, SEMA5B, HECW1, RB1, CADPS2, SP100, WBP1L, MUC4, ZMYM4,
RAI14, SEC23IP, UPF2, FTSJ3, HMCN1, ESYT1, SGPP2, KDM6A, TMEM231, SIGLEC5, ZNF451, FAM234A, SYNE1, CLCN1, NOL6, KCNH3, MLYCD, TLR9, MAPK8IP3, CEP152, GAS6, ATG2A, ALDH6A1, DNAH1, LRRC56,
IFITM1, CACNA1H, FYCO1, LAMA3, SEMA3F, TNRC6C, PCSK5, CAPZA1, TPX2, HACL2, HELZ2, MAU2, LRRN2, TMEM92, ZNF416, HIF1AN, TAOK1, EPHA2, MOXD1, URB2, ANO4, NUCB1, RCVRN, PCF11, ATP6V1E2,
PML, CCDC138, FLNB, STK26, RHOT2, ADCY5, KDM4A, OR2AJ1, PABPC1L, FREM2, RORC, SLITRK4, CPXM1, SLC12A5, NF2, ADGRL2, TARBP1, KIR3DL1, PKD1L2, ACSBG1, ATF7IP, H2BC17, SLC60A2, ABCA8, CHIT1,
NUTM2F, APBB1, HAO1, SCYL3, RASAL2, CYP51A1, AKAP1, RTN2, POM121, MCM2, SLC25A48, CHFR, ZBTB38, UBR4, FNDC3B, CCDC74B, NRP2, ABCC10, NCAPH, UACA, VCAN, NUMBL, PPM1E, CFAP43, TKTL2,
COL15A1, CYP4Z1, SHANK1, PRRC2A, ATP2C2, RIPK1, DNAH17, EEF1D, ABHD12B, DNAH14, CYLD, NMU, HEATR5A, ZNRF3, ABCA4, ADGRV1, KRTAP5-10, ITGAE, COL8A2, CD28, SLIT1, AMBP, PLCH1, ALOX5, SF3B3,
DISP1, IL38, NUP42, SLC22A5, EGLN3, SQSTM1, OR2L13, RUFY4, MYRIP, KCNT1, IL25, NEDD9, FRA10AC1, ELMO3, RAD51D, KLHL23, KYNU, ZNF273, SYNE2, OR1N1, PLEKHJ1, PDZD2, TXLNB, GTPBP1, EXOG,
VAMP5, GDF5-AS1, GTSF1L, LENG8, CHDH, TAF5L, AOX1, WDR24, UGGT1, PKHD1L1, C1S, INTS1, TMEM161B, RGL3, MAGI2, ANK1, LAMB2, TNN, RHCG, ZDHHC12, EIF4B, MAN1A2, RAET1L, AGER, TARS1,
LAMA5, GTF2IRD2B, NPHP3, KRTAP11-1, POFUT3, HCLS1, SCN10A, NLRC4, SETX, SYT13, SLC11A1, SERINC4, EIF6, GABRR3, CHRM5, HAP1, NIPBL, MROH2B, RIPK4, CHD7, NUP205, TNC, NLGN4X, OSBPL6, CYP4X1,
INPP5D, DIRAS2, CSPG4, NOX3, RINT1, FAM149A, GDF5, OR2L2, IGF2BP3, ZFP90, RDH5, ANKRD54, THBS4, TRIM7, KDM1B, FCGBP, MOV10L1, UCP2, HORMAD1, SLC24A1, OTUD4, MRGPRD, ZFP36, YLPM1, COL5A3,
ACTL6A, SRBD1, OR51B6, PCDHGB1, PIK3C3, MED13, MAGEC1, ISCA1, CYP2A13, MYH11, MUC12, GPR37L1, NDUFB1, ZNF655, ABCA12, CARD6, DYNC2H1, CDH18, DIDO1, HAND1, YTHDC1, MMP15, FER1L6, H6PD, TSPY2,
TSHZ2, KCNH4, NEB, DCLK2, CHD6, C1QC, ERMP1, PKD1, GOLGA6D, EEF2K, MROH2A, CHTF18, ZNF420, PSD3, SLC25A17, GALNT5, FMNL2, ZHX3, CSMD1, PCDHB12, NELL2, CHMP1A, ARG1, OR51I1, GOLGA8H,
SPARCL1, KEAP1, EYS, UBR5, ZNF764, FLG, VIPR1, KCNAB3, TTC23, NRAS, MUC2, ITGAM, RAD9B
